renal hypoplasia
Drosophila melanogaster, Alliance of Genome Resources disease annotations

A kidney disease that is characterized by abnormally small kidneys with normal morphology and reduced number of nephrons.

Identifier: DOID:0080204
Parent terms: is a kidney disease; is a Renal and Mullerian Duct Hypoplasia
Evidence codes: IEA electronic annotation

Associated genes (1):
- Ret (Ret oncogene): implicated via orthology, IEA based on RET (Hsa)
